Organism: Macaca mulatta
Source: Gene Ontology annotations
Aspect: cellular component
Evidence codes: IBA biological aspect of ancestor; IEA electronic annotation

Genes annotated directly (6):
- AKT1S1 (AKT1 substrate 1): part of, IEA
- LARP1 (La ribonucleoprotein 1, translational regulator): colocalizes with, IEA
- MLST8 (MTOR associated protein, LST8 homolog): part of, IEA; IBA
- MTOR (mechanistic target of rapamycin kinase): part of, IEA; IBA
- RPTOR (regulatory associated protein of MTOR complex 1): part of, IEA; IBA
- TTI1 (TELO2 interacting protein 1): part of, IEA

GO term: TORC1 complex
A protein complex that contains at least TOR (target of rapamycin) and Raptor (regulatory-associated protein of TOR), or orthologs of, in complex with other signaling components. Mediates the phosphorylation and activation of S6K. In Saccharomyces, the complex contains Kog1p, Lst8p, Tco89p, and either Tor1p or Tor2p.
Identifier: GO:0031931
Synonyms: nutrient sensitive complex; rapamycin and nutrient-sensitive TOR complex; TOR complex 1; TORC 1 complex; TORC1
Parent terms: is a TOR complex
